# Middle Cerebral Artery Thrombosis

Organism: Homo sapiens
Source: DisGeNET, all sources
Class: Disease or Syndrome

Score 0.3 or more (34):
ADORA1, ALOX5, ATF3, C3, SERPINH1, EDN1, FOS, GABRA6, CXCL2, HSPD1, ICAM1, IGF1, IL1B, IL6, IL6ST, CXCR2, IL11, JUNB, MMP9, NGF, PLAT, PLAU, PLD1, S100A5, CCL2,
CCL7, SOD2, STAT3, TNFAIP6, XDH, FGF21, IL22, SMOX, SPHK2

Score 0.1 to 0.3 (1):
IL6R

UMLS: C0740376
